Organism: Schizosaccharomyces pombe
Source: PomBase single-locus phenotype annotations

Genes whose perturbation gives this phenotype (3):
- clr4 (histone lysine H3-K9 methyltransferase (Suv39) Clr4): clr4delta (deletion, microscopy) PMID:17948055
- rik1 (CLRC ubiquitin ligase complex WD repeat protein Rik1): rik1delta (deletion, microscopy) PMID:17948055
- swi6 (heterochromatin (HP1) family chromodomain protein Swi6): swi6delta (deletion, microscopy) PMID:17948055

Further genes annotated to more specific terms (72):
chp2, SPOM_SPAC4H3.06, rsc1, wis1, psm3, lem2, cnp1, hht2, mot2, mis4, caf1, swi2, cid12, rdp1, arb1, stc1, ino80, moc3, pcf1, clr1, cdc20, dpb4, pol1, shf1, sgf73,
hht3, dpb3, taz1, rbm10, abo1, php3, sir2, ago1, clr3, rad25, ssb1, psc3, hht1, amo1, cut3, lid2, cul4, mat1-Mc, set2, set1, msc1, dcr1, pcr1, chp1, php2,
lsd1, tor1, dri1, epe1, tas3, cbp1, swi1, gcn5, raf1, snf5, spt16, mst2, eso1, nse3, mit1, php5, snf59, smc6, hrr1, rhp6, pst2, pob3

Phenotype: abnormal protein localization to heterochromatin during vegetative growth
A cell phenotype observed in the vegetative growth phase of the life cycle in which the localization of a protein to heterochromatin is abnormal.
Identifier: FYPO:0001131
Synonyms: abnormal protein localisation to heterochromatin during vegetative growth
Parent terms: is a abnormal protein localization during vegetative growth; is a abnormal protein localization to heterochromatin
Child terms with annotated genes: abolished protein localization to heterochromatin during vegetative growth (9); decreased protein localization to heterochromatin during vegetative growth (63); increased protein localization to subtelomeric heterochromatin during vegetative growth (9); increased protein localization to heterochromatin at centromere outer repeat region (15); increased protein localization to heterochromatin at silent mating-type cassette (14)
